Organism: Mus musculus
Source: Alliance of Genome Resources curated wild-type expression
Aspect: anatomical structure
Further genes annotated only to more specific terms: 772

Genes expressed here (26):
- Aff1 (AF4/FMR2 family, member 1): (TS25, RNA in situ) PMID:9365243
- Atxn2 (ataxin 2): (TS24, immunohistochemistry) PMID:11471052; (TS18, immunohistochemistry) PMID:11471052; 3 more
- Cd24a (CD24a antigen): (TS28, immunohistochemistry) PMID:20200945
- Cd34 (CD34 antigen): (TS20, immunohistochemistry) PMID:9766450; (TS15, immunohistochemistry) PMID:37047400; 2 more
- Cd44 (CD44 antigen): (TS16, immunohistochemistry) PMID:31996681
- Cdh5 (cadherin 5): (TS15, immunohistochemistry) PMID:25241746
- Evc2 (EvC ciliary complex subunit 2): (TS28, immunohistochemistry) PMID:27164562
- Gfi1 (growth factor independent 1 transcription repressor): (TS17, knock-in reporter) PMID:26619147
- Gfi1b (growth factor independent 1B): (TS17, knock-in reporter) PMID:26619147
- Hlf (HLF transcription factor, PAR bZIP family): (TS15, knock-in reporter) PMID:34589491; (TS17, knock-in reporter) PMID:34589491; 2 more
- Itgb1 (integrin beta 1 (fibronectin receptor beta)): (TS19, immunohistochemistry) PMID:23041440; (TS20, immunohistochemistry) PMID:23041440
- Kit (Kit proto-oncogene receptor tyrosine kinase): (TS16, immunohistochemistry) PMID:27105579; (TS15, RNA in situ) PMID:39478207; 8 more
- Kmt2a (lysine (K)-specific methyltransferase 2A): (TS19, immunohistochemistry) PMID:27396339
- Lyz2 (lysozyme 2): (TS27, RNA in situ) PMID:33500353; (TS22, RNA in situ) PMID:33500353
- Mecom (MDS1 and EVI1 complex locus): (TS17, knock-in reporter) PMID:36104564
- Mmp9 (matrix metallopeptidase 9): (TS23, RNA in situ) PMID:8563023
- Pecam1 (platelet/endothelial cell adhesion molecule 1): (TS17, immunohistochemistry) PMID:27105579; (TS17, immunohistochemistry) PMID:37047400; 3 more
- Ptprc (protein tyrosine phosphatase receptor type C): (TS15, immunohistochemistry) PMID:37047400
- Rbfox1 (RNA binding protein, fox-1 homolog (C. elegans) 1): (TS14, immunohistochemistry) PMID:11471052; (TS18, immunohistochemistry) PMID:11471052; 4 more
- Runx1 (runt related transcription factor 1): (TS16, immunohistochemistry) PMID:27105579; (TS15, immunohistochemistry) PMID:25241746; 5 more
- Sox7 (SRY (sex determining region Y)-box 7): (TS17, knock-in reporter) PMID:28577909
- Spn (sialophorin): (TS17, immunohistochemistry) PMID:37047400; (TS15, immunohistochemistry) PMID:25241746; 1 more
- Srf (serum response factor): (TS24, immunohistochemistry) PMID:19205030
- Tal1 (T cell acute lymphocytic leukemia 1): (TS17, immunohistochemistry) PMID:37047400; (TS15, immunohistochemistry) PMID:37047400
- Tgfb1 (transforming growth factor, beta 1): (TS20, RNA in situ) PMID:2015789; (TS26, RNA in situ) PMID:2015789; 2 more
- Thbs1 (thrombospondin 1): (TS20, RNA in situ) PMID:8400410; (TS25, RNA in situ) PMID:8400410; 1 more

Structure: hematopoietic system
Identifier: EMAPA:35402
Parent terms: is a organ system; part of hemolymphoid system
Child terms with annotated genes: blood (253); bone marrow (620)
